Organism: Homo sapiens
Source: miEAA, GO Annotations indirect mature

microRNAs (68):
- hsa-miR-128-3p
- hsa-miR-106a-5p
- hsa-miR-183-5p
- hsa-miR-21-5p
- hsa-miR-519a-3p
- hsa-miR-548ah-5p
- hsa-miR-7-5p
- hsa-miR-548m
- hsa-miR-6715b-3p
- hsa-miR-4465
- hsa-miR-526b-3p
- hsa-miR-548ak
- hsa-miR-548o-5p
- hsa-miR-548ad-5p
- hsa-miR-519b-3p
- hsa-miR-548b-5p
- hsa-miR-548d-5p
- hsa-miR-548aq-5p
- hsa-miR-20a-5p
- hsa-miR-548ap-5p
- hsa-miR-4703-5p
- hsa-miR-548j-5p
- hsa-miR-519d-3p
- hsa-miR-26b-5p
- hsa-miR-3908
- hsa-miR-548y
- hsa-miR-548am-5p
- hsa-miR-548ba
- hsa-miR-4796-3p
- hsa-miR-548w
- hsa-miR-548ar-5p
- hsa-miR-3942-5p
- hsa-miR-559
- hsa-miR-6739-5p
- hsa-miR-548i
- hsa-miR-17-5p
- hsa-miR-1252-5p
- hsa-miR-8066
- hsa-miR-3609
- hsa-miR-130b-3p
- hsa-miR-4311
- hsa-miR-4496
- hsa-miR-4766-3p
- hsa-miR-548ai
- hsa-miR-3148
- hsa-miR-26a-5p
- hsa-miR-1297
- hsa-miR-877-3p
- hsa-miR-548bb-5p
- hsa-miR-20b-5p
- hsa-miR-548au-5p
- hsa-miR-106b-5p
- hsa-miR-548ay-5p
- hsa-miR-335-5p
- hsa-miR-5697
- hsa-miR-519c-3p
- hsa-miR-548ag
- hsa-miR-548as-5p
- hsa-miR-548ab
- hsa-miR-548n
- hsa-miR-548c-5p
- hsa-miR-93-5p
- hsa-miR-548h-5p
- hsa-miR-548ae-5p
- hsa-miR-570-5p
- hsa-miR-6715a-3p
- hsa-miR-3611
- hsa-miR-548a-5p

microRNA set: polyol transmembrane transporter activity (GO:0015166)
